GO term: glycyl-tRNA aminoacylation
Species: Canis lupus familiaris
Database: Gene Ontology annotations
Description: The process of coupling glycine to glycyl-tRNA, catalyzed by glycyl-tRNA synthetase. The glycyll-tRNA synthetase is a class-II synthetase. The activated amino acid is transferred to the 3'-OH group of a glycine-accepting tRNA.
Identifier: GO:0006426
Parent terms: is a tRNA aminoacylation for protein translation
Child terms with annotated genes: mitochondrial glycyl-tRNA aminoacylation (1)
Aspect: biological process
Evidence codes: IEA electronic annotation

Genes annotated directly (1):
- GARS1 (glycyl-tRNA synthetase 1): involved in, IEA
